Set: bone marrow stromal stem cell
Species: Homo sapiens
Database: Harmonizome dataset TISSUES Text-mining Tissue Protein Expression Evidence Scores
Description: Bone marrow stromal stem cells are known to be able to transform into liver, nerve, muscle and kidney cells. (BRENDA Tissue and Enzyme Source Ontology, BTO_0002668)
Set type: tissue
Association: protein-tissue associations from automated text-mining of biomedical literature
Measurement: association by text-mining

Genes (50):
- SALL2 (spalt like transcription factor 2)
- RUNX2 (RUNX family transcription factor 2)
- SP7 (Sp7 transcription factor)
- IBSP (integrin binding sialoprotein)
- TNFRSF19 (TNF receptor superfamily member 19)
- ALPG (alkaline phosphatase, germ cell)
- ALPL (alkaline phosphatase, biomineralization associated)
- ALPP (alkaline phosphatase, placental)
- RNF112 (ring finger protein 112)
- FICD (FIC domain protein adenylyltransferase)
- BMP7 (bone morphogenetic protein 7)
- LEF1 (lymphoid enhancer binding factor 1)
- CD44 (CD44 molecule (IN blood group))
- IGFBP7 (insulin like growth factor binding protein 7)
- FGF5 (fibroblast growth factor 5)
- MCAM (melanoma cell adhesion molecule)
- ACTA2 (actin alpha 2, smooth muscle)
- FURIN (furin, paired basic amino acid cleaving enzyme)
- PCSK6 (proprotein convertase subtilisin/kexin type 6)
- BGLAP (bone gamma-carboxyglutamate protein)
- GFAP (glial fibrillary acidic protein)
- NKX2-5 (NK2 homeobox 5)
- PCSK7 (proprotein convertase subtilisin/kexin type 7)
- SLC32A1 (solute carrier family 32 member 1)
- E2F4 (E2F transcription factor 4)
- TCF7 (transcription factor 7)
- CCNE1 (cyclin E1)
- FMOD (fibromodulin)
- TCF4 (transcription factor 4)
- TERT (telomerase reverse transcriptase)
- TSPO (translocator protein)
- NGFR (nerve growth factor receptor)
- TYK2 (tyrosine kinase 2)
- CEBPD (CCAAT enhancer binding protein delta)
- GALC (galactosylceramidase)
- BMP2 (bone morphogenetic protein 2)
- CFD (complement factor D)
- CD47 (CD47 molecule)
- COL2A1 (collagen type II alpha 1 chain)
- GDF5 (growth differentiation factor 5)
- DSPP (dentin sialophosphoprotein)
- CCND3 (cyclin D3)
- DKK1 (dickkopf Wnt signaling pathway inhibitor 1)
- FGF2 (fibroblast growth factor 2)
- CDK6 (cyclin dependent kinase 6)
- CXCL12 (C-X-C motif chemokine ligand 12)
- FGF4 (fibroblast growth factor 4)
- NGF (nerve growth factor)
- ENO2 (enolase 2)
- EPOR (erythropoietin receptor)
